Organism: Homo sapiens
Source: Comparative Toxicogenomics Database

Marker or mechanism genes (224):
- A: PMID 8146154
- ABCC8: PMID 22209866, 9568693
- ADAMTS9: PMID 18372903, 23967108
- ADCY5: PMID 20081858, 23202124
- ADIPOQ: PMID 12114044, 12354786, 15734870
- AKT1 (AKT serine/threonine kinase 1): PMID 31626838
- AKT2: OMIM 125853
- AP3S2: PMID 21874001
- ATF3: PMID 16123366
- ATP2A2: PMID 16123366
- ATP2A3: PMID 16123366
- AUTS2: PMID 30718926
- BAX: PMID 31626838
- BCL2 (BCL2 apoptosis regulator): PMID 16959961, 31626838
- BCL2L1: PMID 16959961
- BCL2L11: PMID 28869590
- BHMT: PMID 23665415
- BRAF: PMID 28869590
- C2CD4A: PMID 20818381
- C2CD4B: PMID 20818381
- C3: PMID 20504758
- CAPN10: PMID 23349674
- CASP3: PMID 15531508
- CASP8: PMID 15531508
- CAT: PMID 15111504, 15531508
- CBS: PMID 23665415
- CCDC92: PMID 28869590
- CCND2: PMID 24464100
- CD36: PMID 31626838
- CDKAL1: PMID 17460697, 23104008, 23202124
- CDO1: PMID 23665415
- CISD2: PMID 28869590
- CMIP (c-Maf inducing protein): PMID 28869590
- CNKSR2: PMID 30718926
- CPT1A: PMID 16123366
- CYBA: PMID 15531508
- CYP1A2: PMID 22244987
- CYP3A2: PMID 22244987
- CYP3A23-3A1: PMID 22244987
- DGKD: PMID 30718926
- ECE1: PMID 16387788
- EDN1 (endothelin 1): PMID 16387788
- EDNRA (endothelin receptor type A): PMID 16387788
- EDNRB: PMID 16387788
- EGFR: PMID 22238402
- ENPP1: OMIM 125853
- EPC2: PMID 30718926
- ETS1: PMID 30718926
- FAM234A (family with sequence similarity 234 member A): PMID 28869590
- FAS: PMID 16123366
- FTO: PMID 23104008
- GCG: PMID 23466488
- GCK: PMID 15102714, 15161764, 16123366, 20081858
- GCKR: PMID 20081858
- GLIS3: PMID 22158537
- GLP1R: PMID 30718926
- GNB3: PMID 12511541
- GP2: PMID 30718926
- GPD2: PMID 16123366
- GPX1: PMID 16123366, 23795780
- GRB14: PMID 21874001
- GSTM1 (glutathione S-transferase mu 1): PMID 22652274
- HBA1: PMID 16632892
- HECTD4: PMID 35713687
- HHEX: PMID 23104008
- HK1: PMID 16123366
- HLA-DRB5 (major histocompatibility complex, class II, DR beta 5): PMID 28869590
- HMG20A: PMID 21874001
- HMGA1 (high mobility group AT-hook 1): PMID 23512162
- HMOX1: PMID 12136229, 16123366, 16959961
- HNF1A: PMID 28869590
- HNF1B (HNF1 homeobox B): PMID 17603485
- HNF4A: PMID 17317762, 21874001, 22158537
- HP: PMID 16506275
- HPX: PMID 16506275
- IAPP (islet amyloid polypeptide): PMID 16123366, 23793354
- ICAM1: PMID 24513509
- ID1: PMID 16123366
- IGF2BP2 (insulin like growth factor 2 mRNA binding protein 2): OMIM 125853
- IL13RA1: PMID 30718926
- IL6: OMIM 125853
- INPPL1: PMID 12086927, 25635986
- INS: PMID 11522680, 11978674, 15531508, 16259526, 16519038
- INS1: PMID 19586609
- IRS1: PMID 10430617, 12679424, 15688983, 19734900, 28869590
- IRS2: OMIM 125853
- ITGA1: PMID 30718926
- ITLN1: PMID 23555749
- JADE2: PMID 28869590
- JAZF1: PMID 18372903
- KCNJ11: PMID 16123366, 22209866
- KCNK16: PMID 22158537
- KCNQ1: PMID 18711366, 18711367, 26551672
- KCNU1: PMID 28869590
- KL: PMID 28869590
- KLF14: PMID 29632379
- KSR2: PMID 30718926
- LEPR: PMID 20175764, 22933112, 24263156, 26939912, 39059604
- LIPC: PMID 15126514, 15656877
- MAEA: PMID 22158537
- MAPK8IP1: OMIM 125853
- MAT1A: PMID 23665415
- MIR10B: PMID 28545106
- MIR1226: PMID 28545106
- MIR1228 (microRNA 1228): PMID 28545106
- MIR1249: PMID 28545106
- MIR125B1 (microRNA 125b-1): PMID 24478399
- MIR126: PMID 24478399
- MIR1260A: PMID 28545106
- MIR1260B: PMID 28545106
- MIR127: PMID 28545106
- MIR1296: PMID 28545106
- MIR1301: PMID 28545106
- MIR1306 (microRNA 1306): PMID 28545106
- MIR1307: PMID 28545106
- MIR130B: PMID 24478399
- MIR140: PMID 24478399
- MIR141: PMID 28545106
- MIR142: PMID 24478399
- MIR144: PMID 28545106
- MIR151A: PMID 28545106
- MIR17HG: PMID 28869590
- MIR181C: PMID 28545106
- MIR1908: PMID 28545106
- MIR192: PMID 24478399
- MIR195: PMID 24478399
- MIR200A: PMID 28545106
- MIR203A: PMID 28545106
- MIR204: PMID 28545106
- MIR205: PMID 28545106
- MIR2116: PMID 28545106
- MIR214: PMID 28545106
- MIR215: PMID 28545106
- MIR221: PMID 28545106
- MIR222: PMID 24478399, 28545106
- MIR27A: PMID 28545106
- MIR30A: PMID 28545106
- MIR3173: PMID 28545106
- MIR335: PMID 28545106
- MIR339 (microRNA 339): PMID 28545106
- MIR33B (microRNA 33b): PMID 28545106
- MIR375: PMID 28545106
- MIR377: PMID 28545106
- MIR409: PMID 28545106
- MIR423: PMID 24478399
- MIR432 (microRNA 432): PMID 28545106
- MIR4482 (microRNA 4482): PMID 28545106
- MIR4516: PMID 28545106
- MIR483 (microRNA 483): PMID 28545106
- MIR485 (microRNA 485): PMID 28545106
- MIR487B: PMID 28545106
- MIR532: PMID 24478399
- MIR628: PMID 28545106
- MIR6741: PMID 28545106
- MIR6803: PMID 28545106
- MIR744 (microRNA 744): PMID 28545106
- MIR7704: PMID 28545106
- MIR8061: PMID 28545106
- MIR885: PMID 28545106
- MIR92B: PMID 28545106
- MIR939: PMID 28545106
- MIR98: PMID 28545106
- MIRLET7D: PMID 28545106
- MRAS: PMID 28869590
- MTNR1B (melatonin receptor 1B): PMID 19060907, 19060908, 19060909, 22286214, 26551672
- NEUROD1: PMID 16123366
- NFATC2 (nuclear factor of activated T cells 2): PMID 30718926
- NFKB1 (nuclear factor kappa B subunit 1): PMID 17107852
- NKX6-1: PMID 16123366
- NOS2: PMID 16959961
- NOS3: PMID 12716763, 16959961
- NOTCH2: PMID 18372903
- NUS1: PMID 30718926, 33812996
- OGG1: PMID 22652274
- PAM: PMID 24464100, 30054598
- PAX4: OMIM 125853
- PAX6: PMID 16123366
- PCSK2: PMID 16123366
- PCX: PMID 16123366
- PDX1: PMID 16123366, 24464100
- PEPD: PMID 22158537
- PIK3CG (phosphatidylinositol-4,5-bisphosphate 3-kinase catalytic subunit gamma): PMID 31626838
- PLEKHA1: PMID 28869590
- PPARA: PMID 17317762, 31626838
- PPARG: PMID 15592662, 16123366, 16249460, 17317762, 21484566
- PPARGC1A: PMID 15592662, 17317762
- PPP1R3A: OMIM 125853
- PRKCB: PMID 15531508
- PROX1 (prospero homeobox 1): PMID 20081858
- PSMD6: PMID 22158537
- PTPN1: OMIM 125853
- RETN: OMIM 125853
- RNF6: PMID 28869590
- S100A6: PMID 16123366
- SCTR: PMID 30718926
- SFRP4: PMID 23140642
- SHBG: PMID 21982312
- SIRT1: PMID 23834033
- SLC1A2: PMID 30718926
- SLC22A3: PMID 28869590
- SLC2A1: PMID 9589670
- SLC2A2: PMID 16123366
- SLC2A4: PMID 11947963, 17107852, 22384078, 31626838
- SLC30A8: PMID 19479076, 19542200, 20424817, 21461562, 21779873
- SMIM43: PMID 28869590
- SNAP25: PMID 16123366
- SOD1: PMID 15531508
- SOD2 (superoxide dismutase 2): PMID 15531508
- ST6GAL1: PMID 21874001
- TCF7L2: PMID 17460697, 23104008, 28869590
- THADA: PMID 18372903
- TIMP1 (TIMP metallopeptidase inhibitor 1): PMID 16023759
- TMEM18: PMID 28869590
- TNF: PMID 24513509
- TNFRSF1A: PMID 11882518
- TNFRSF1B: PMID 11882518
- UBE2E2: PMID 20818381
- UCP2: PMID 15562023, 16123366
- USP48: PMID 30718926
- VPS26A: PMID 21874001
- WFS1: PMID 17603484
- ZC3HC1: PMID 28869590
- ZFAND3: PMID 22158537
- ZNF257: PMID 30718926

Therapeutic target genes (11):
- LEP (leptin): PMID 15070752
- GCLM (glutamate-cysteine ligase modifier subunit): PMID 32715377
- HMOX1 (heme oxygenase 1): PMID 12136229, 16123366, 16959961
- INS (insulin): PMID 11522680, 11978674, 15531508, 16259526, 16519038
- SLC30A8 (solute carrier family 30 member 8): PMID 19479076, 19542200, 20424817, 21461562, 21779873
- SMAD5 (SMAD family member 5): PMID 20079400
- CAT (catalase): PMID 15111504, 15531508
- FGF21 (fibroblast growth factor 21): PMID 26797127
- PPARG (peroxisome proliferator activated receptor gamma): PMID 15592662, 16123366, 16249460, 17317762, 21484566
- HNF1B (HNF1 homeobox B): PMID 17603485
- GCLC (glutamate-cysteine ligase catalytic subunit): PMID 32715377

Disease: Diabetes Mellitus, Type 2
Identifier: MESH:D003924
